# hematopoietic stem cell differentiation

Organism: Homo sapiens
Source: Harmonizome dataset GO Biological Process Annotations 2023
Set type: biological process
Association: gene-biological process associations from curated gene annotations
Measurement: association by literature curation

The process in which a relatively unspecialized cell acquires specialized features of a hematopoietic stem cell. A stem cell is a cell that retains the ability to divide and proliferate throughout life to provide progenitor cells that can differentiate into specialized cells. (Gene Ontology, GO_0060218)

Genes (10):
- TP53 (tumor protein p53)
- SFRP1 (secreted frizzled related protein 1)
- LMBR1L (limb development membrane protein 1 like)
- UFL1 (UFM1 specific ligase 1)
- MEOX1 (mesenchyme homeobox 1)
- HOXB4 (homeobox B4)
- ACE (angiotensin I converting enzyme)
- BATF (basic leucine zipper ATF-like transcription factor)
- MLLT3 (MLLT3 super elongation complex subunit)
- SP7 (Sp7 transcription factor)

Link: http://amigo.geneontology.org/amigo/term/GO_0060218
